# negative regulation of vascular associated smooth muscle cell migration (GO:1904753)

Organism: Homo sapiens
Source: miEAA, GO Annotations mature

microRNAs (15):
- hsa-miR-214-3p
- hsa-miR-140-5p
- hsa-miR-218-5p
- hsa-miR-15a-5p
- hsa-miR-21-5p
- hsa-miR-424-5p
- hsa-miR-1298-5p
- hsa-miR-503-5p
- hsa-miR-638
- hsa-miR-665
- hsa-miR-223-3p
- hsa-miR-182-5p
- hsa-miR-34a-5p
- hsa-miR-362-3p
- hsa-miR-137-3p
